Organism: Caenorhabditis elegans
Source: WormEnrichr library GO Biological Process GeneRIF Predicted zscore
Set type: genes predicted for the term from their co-expression with genes already linked to it

Genes (200):
M03C11.1, syg-1, fmil-1, gbb-1, lntl-1, mig-39, unc-44, egl-30, H11E01.3, cka-2, W05H12.1, pghm-1, F07A5.4, madd-2, cest-19, Y67A10A.7, F25F8.1, H10E21.5, shn-1, abts-3, gogo-1, gar-2, klc-2, frm-3, unc-18,
W03G11.4, mpz-1, lad-2, egl-19, shk-1, dgk-1, che-12, unc-73, jph-1, tbc-7, bug-1, unc-14, rig-1, spc-1, H01G02.3, ceh-6, ctbp-1, rpm-1, znf-474, egl-2, marc-5, cpna-5, ptl-1, ddr-2, Y73F8A.5,
ZC581.9, rgs-6, snt-4, Y106G6G.2, ttx-1, kin-29, Y43F8C.3, rhgf-1, bam-2, zfh-2, rrc-1, unc-13, lin-59, gbb-2, C26D10.6, K05F1.6, F42C5.9, daf-19, unc-16, rbf-1, pitp-1, nep-21, kin-1, gcy-8, twk-17,
ZK265.7, DH11.5, trk-1, kvs-2, Y64G10A.7, aex-3, lge-1, unc-36, tpa-1, vab-3, pde-4, ptp-3, unc-70, nrx-1, cutl-26, cfi-1, cla-1, unc-86, jnk-1, T13H5.1, lgc-39, unc-43, lrch-1, cutl-15, Y54G2A.26,
glr-5, kcnl-1, T28D6.5, cdk-14, unc-79, cdka-1, unc-103, ptp-1, qui-1, F28E10.1, unc-25, jac-1, tyra-3, unc-41, lim-9, ZK287.1, unc-80, frm-8, fmi-1, ncam-1, cah-2, F32B5.7, unc-2, plc-1, lin-2,
mfsd-6, bbs-8, C02B10.3, zoo-1, unc-58, plx-2, jip-1, F54E4.3, cdkl-1, sup-37, slo-1, tsp-7, gpa-7, unc-1, K09F5.6, che-3, syg-2, C29H12.6, sto-2, C50D2.2, sol-1, dop-5, unc-104, rig-3, che-2,
F10E7.9, hif-1, glc-3, Y6B3B.7, twk-43, mapk-15, hlb-1, madd-4, clip-1, F33G12.6, rpy-1, zag-1, syd-1, apt-9, sad-1, tag-180, sup-12, dep-1, feh-1, ccb-1, clh-2, T28D6.4, rab-3, C11E4.6, nlr-1,
ilcr-1, exp-2, cha-1, C35E7.4, nhr-1, max-1, arcp-1, pde-1, sipa-1, sng-1, unc-9, unc-53, lim-4, Y97E10AR.1, acy-1, gpr-158, unc-10, exc-7, ldb-1, stn-1, inx-1, atgp-1, lev-10, B0198.3, inpp-1

Gene list: receptor localization to synapse (GO:0097120)
